Organism: Homo sapiens
Source: miEAA, miRPathDB GO Biological process mature

microRNAs (59):
hsa-miR-1-3p hsa-miR-1-5p hsa-miR-1249-3p hsa-miR-125a-5p hsa-miR-125b-1-3p hsa-miR-125b-5p hsa-miR-126-3p hsa-miR-128-3p hsa-miR-130a-3p hsa-miR-133a-3p hsa-miR-133b hsa-miR-135a-5p hsa-miR-135b-5p hsa-miR-138-5p hsa-miR-139-5p hsa-miR-140-5p hsa-miR-144-3p hsa-miR-145-5p hsa-miR-146a-5p hsa-miR-148a-3p hsa-miR-16-5p hsa-miR-184 hsa-miR-185-5p hsa-miR-196b-3p hsa-miR-196b-5p
hsa-miR-199a-3p hsa-miR-199a-5p hsa-miR-19a-3p hsa-miR-200a-3p hsa-miR-200b-3p hsa-miR-200c-3p hsa-miR-203a-3p hsa-miR-205-5p hsa-miR-206 hsa-miR-21-5p hsa-miR-218-5p hsa-miR-22-3p hsa-miR-221-3p hsa-miR-223-3p hsa-miR-27a-3p hsa-miR-27b-3p hsa-miR-29b-3p hsa-miR-301b-3p hsa-miR-30c-5p hsa-miR-329-5p hsa-miR-34a-5p hsa-miR-365a-3p hsa-miR-425-3p hsa-miR-429 hsa-miR-4464
hsa-miR-451a hsa-miR-494-3p hsa-miR-585-3p hsa-miR-6716-3p hsa-miR-675-5p hsa-miR-8053 hsa-miR-9-5p hsa-miR-92a-3p hsa-miR-935

microRNA set: homeostatic process
